ZSCAN16 (Homo sapiens): relations recorded in curated interaction databases

ZSCAN16 interacts with AP1M1 (IntAct/BioGRID) [PMID 32296183]; APP (BioGRID) [PMID 21832049]; HNF4A (BIND) [PMID 14988562]; NTAQ1 (IntAct/BioGRID) [PMID 32296183]; PPL (IntAct/BioGRID) [PMID 32296183]; SCAND1 (IntAct/BioGRID) [PMID 32296183]; SLC25A38 (IntAct/BioGRID/HPRD) [PMID 16169070]; SPRED1 (IntAct) [PMID 32814053]; TRIM41 (IntAct/BioGRID) [PMID 32296183]; TRIM55 (IntAct/BioGRID) [PMID 31391242]; TRIM63 (IntAct/BioGRID) [PMID 31391242]; ZNF24 (IntAct/BioGRID) [PMID 32296183]; ZNF446 (IntAct/BioGRID/HPRD) [PMID 16189514, 25416956, 31515488, 32296183]; ZSCAN22 (IntAct/BioGRID) [PMID 32296183]; ZSCAN32 (IntAct/BioGRID) [PMID 26186194, 28514442, 32296183, 33961781].